Organism: Homo sapiens
Source: miEAA, miRWalk Organs mature

microRNAs (2):
- hsa-miR-302b-3p
- hsa-miR-224-5p

microRNA set: Oocytes
